Organism: Homo sapiens
Source: miEAA, NPInter precursor

microRNAs (1):
- hsa-mir-448

microRNA set: RP11-90P5.2
